# IDAZOXAN

Organism: Homo sapiens
Source: DSigDB
Evidence: ChEMBL activity

Targets (2):
- ATAD5 (ATPase family AAA domain containing 5): Potency 14575.0 nM
- MTOR (mechanistic target of rapamycin kinase): Potency 4645.1 nM; Potency 6561.4 nM
